Organism: Dictyostelium discoideum
Source: Gene Ontology annotations
Aspect: biological process
Evidence codes: IBA biological aspect of ancestor

Genes annotated directly (3):
- DDB_G0279045 (hypothetical protein): involved in, IBA
- nup155 (nucleoporin 155): involved in, IBA
- nup54 (nucleoporin 54): involved in, IBA

GO term: protein localization to nuclear inner membrane
A process in which a protein is transported to, or maintained in, a location within the nuclear inner membrane.
Identifier: GO:0036228
Parent terms: is a protein localization to membrane; is a protein localization to nuclear envelope
